Organism: Drosophila melanogaster
Source: GTRD 18.06
Method: at least one ChIP-seq meta-cluster of the factor in the promoter, -1000 to +100 bp from the transcription start site

Bound genes (113):
- CG13876 (uncharacterized protein)
- CG2993 (uncharacterized protein)
- CG14100 (uncharacterized protein)
- Piezo (piezo)
- CG4586 (uncharacterized protein)
- ZnT63C (Zinc transporter 63C)
- SLC5A11 (Sodium/solute co-transporter-like 5A11)
- CG1907 (uncharacterized protein)
- CG9399 (uncharacterized protein)
- pnut (peanut)
- Fkbp14 (FK506-binding protein 14)
- CG17726 (uncharacterized protein)
- HmgZ (HMG protein Z)
- Ns2 (Nucleostemin 2)
- CG4496 (uncharacterized protein)
- Art3 (Arginine methyltransferase 3)
- Btk (Bruton tyrosine kinase)
- Ugalt (UDP-galactose transporter)
- CG8892 (uncharacterized protein)
- CG13921 (uncharacterized protein)
- Gk1 (Glycerol kinase 1)
- wtrw (water witch)
- ver (verrocchio)
- CG34126 (uncharacterized protein)
- Syx4 (Syntaxin 4)
- Trp1 (Translocation protein 1)
- lama (lamina ancestor)
- CBP (sarcoplasmic calcium-binding protein)
- lncRNA:CR44619 (long non-coding RNA:CR44619)
- chif (chiffon)
- Arl1 (ADP ribosylation factor-like 1)
- CG8320 (uncharacterized protein)
- CG1142 (uncharacterized protein)
- Setd3 (SET domain containing 3)
- Ank2 (Ankyrin 2)
- tRNA:Val-TAC-1-1 (transfer RNA:Valine-TAC 1-1)
- sbb (scribbler)
- CG1888 (uncharacterized protein)
- CG8419 (uncharacterized protein)
- ITP (Ion transport peptide)
- CG7379 (uncharacterized protein)
- ph-p (polyhomeotic proximal)
- chas (chascon)
- mRpS10 (mitochondrial ribosomal protein S10)
- Gdap2 (Gdap2)
- CG11899 (uncharacterized protein)
- Lon (Lon protease)
- CG17834 (uncharacterized protein)
- CG42240 (uncharacterized protein)
- Bdp1 (B double prime 1)
- lncRNA:CR44339 (long non-coding RNA:CR44339)
- kuk (kugelkern)
- Keap1 (Keap1)
- brm (brahma)
- Ssl1 (Suppressor of stem-loop mutation)
- CG32772 (uncharacterized protein)
- Acbp1 (Acyl-CoA binding protein 1)
- Lpin (Lipin)
- CG14968 (uncharacterized protein)
- Mtl (Mig-2-like)
- pdgy (pudgy)
- Ctf4 (Chromosome transmission fidelity 4)
- sgll (sugarlethal)
- CG5611 (uncharacterized protein)
- Gprk2 (G protein-coupled receptor kinase 2)
- CG3552 (uncharacterized protein)
- eIF2Bbeta (eukaryotic translation initiation factor 2B subunit beta)
- Nuak (Nuak family kinase)
- CG31145 (uncharacterized protein)
- CG42260 (uncharacterized protein)
- CG32767 (uncharacterized protein)
- aay (astray)
- nrv1 (nervana 1)
- CG13016 (uncharacterized protein)
- sdk (sidekick)
- mRpL41 (mitochondrial ribosomal protein L41)
- Sesn (Sestrin)
- Pex11ab (Peroxin 11a/b)
- blw (bellwether)
- Gcn5 (Gcn5 acetyltransferase)
- CG8079 (uncharacterized protein)
- PIG-F (Phosphatidylinositol glycan anchor biosynthesis class F)
- POSH (Plenty of SH3s)
- Hsp27 (Heat shock protein 27)
- Mcad (Medium-chain acyl-CoA dehydrogenase)
- CG12093 (uncharacterized protein)
- PIG-G (Phosphatidylinositol glycan anchor biosynthesis class G)
- CenG1A (Centaurin gamma 1A)
- CG13018 (uncharacterized protein)
- CG8067 (uncharacterized protein)
- bbg (big bang)
- CAH3 (Carbonic anhydrase 3)
- Duox (Dual oxidase)
- Gapdh2 (Glyceraldehyde 3 phosphate dehydrogenase 2)
- mRpS23 (mitochondrial ribosomal protein S23)
- Dpit47 (DNA polymerase interacting tpr containing protein of 47kD)
- scaRNA:MeU5-C46 (small Cajal body-specific RNA : MeU5-C46)
- PNPase (Polynucleotide phosphorylase)
- bowl (brother of odd with entrails limited)
- CG9522 (uncharacterized protein)
- Chro (Chromator)
- Tina-1 (Troponin C-akin-1)
- brwl (brickwall)
- CG3437 (uncharacterized protein)
- PAN3 (Poly(A) specific ribonuclease subunit PAN3)
- lncRNA:CR31044 (long non-coding RNA::CR31044)
- CG1602 (uncharacterized protein)
- cu (curled)
- bbx (bobby sox)
- CG6565 (uncharacterized protein)
- lncRNA:CR44149 (long non-coding RNA:CR44149)
- REPTOR (Repressed by TOR)
- Atg2 (Autophagy-related 2)

Factor: Eip78C (Ecdysone-induced protein 78C)
